natural killer cell differentiation
Mus musculus, miEAA, miRPathDB GO Biological process mature

microRNAs (1):
mmu-miR-3078-5p
